# PMC4496176-oncotarget-06-8687-s003.xls-breast Down-Regulated-04145 Phagosome 29

Organism: Homo sapiens
Source: Enrichr library Rummagene signatures
Set type: gene sets mined from supplementary tables of open-access papers
Resource: https://rummagene.com/

Labelled down (20):
- TRIM63 (tripartite motif containing 63)
- RFX1 (regulatory factor X1)
- STAT3 (signal transducer and activator of transcription 3)
- CCDC6 (coiled-coil domain containing 6)
- AR (androgen receptor)
- MSX1 (msh homeobox 1)
- ELF1 (E74 like ETS transcription factor 1)
- PPARG (peroxisome proliferator activated receptor gamma)
- NFE2 (nuclear factor, erythroid 2)
- HIC1 (HIC ZBTB transcriptional repressor 1)
- HNF4A (hepatocyte nuclear factor 4 alpha)
- PAX6 (paired box 6)
- ETS2 (ETS proto-oncogene 2, transcription factor)
- PEBP1 (phosphatidylethanolamine binding protein 1)
- STAT5A (signal transducer and activator of transcription 5A)
- MAF (MAF bZIP transcription factor)
- SOAT1 (sterol O-acyltransferase 1)
- STAT4 (signal transducer and activator of transcription 4)
- STAT6 (signal transducer and activator of transcription 6)
- PLXNA2 (plexin A2)

Study: PMC4496176
